Organism: Caenorhabditis elegans
Source: Gene Ontology annotations
Aspect: molecular function
Evidence codes: IEA electronic annotation; IPI physical interaction

Genes annotated directly (3):
- gpa-1 (Guanine nucleotide-binding protein alpha-1 subunit): enables, IEA
- gpa-3 (Guanine nucleotide-binding protein alpha-3 subunit): enables, IPI with odr-10 PMID:25415379; IEA
- odr-3 (Guanine nucleotide-binding protein alpha-17 subunit): enables, IPI with odr-10 PMID:25415379; IEA

GO term: olfactory receptor binding
Binding to an olfactory receptor.
Identifier: GO:0031849
Parent terms: is a G protein-coupled receptor binding
